endocrine pancreas development
Homo sapiens, miEAA, miRPathDB GO Biological process mature

microRNAs (17):
hsa-miR-138-5p, hsa-miR-140-5p, hsa-miR-199a-5p, hsa-miR-9-5p, hsa-miR-429, hsa-miR-200a-3p, hsa-miR-451a, hsa-miR-223-3p, hsa-miR-200c-3p, hsa-miR-22-3p, hsa-let-7c-3p, hsa-miR-34c-5p, hsa-miR-494-3p, hsa-miR-34a-5p, hsa-miR-185-5p, hsa-miR-203a-3p, hsa-miR-182-5p
